Organism: Homo sapiens
Source: Harmonizome dataset DepMap CRISPR Gene Dependency
Set type: cell line
Association: gene-cell line associations by sensitivity of cell line to gene knockdown
Measurement: relative cell proliferation

Genes (159):
XPO7, ITPA, SLC35D4, RFFL, HSD17B4, MSS51, ANKRD29, PEX12, TFG, ETV4, NKTR, TBC1D20, STEAP3, PEX2, SLC4A2, ACOX1, PEX5, ARMH3, BMAL1, CACNG5, GATA3, MRGPRX1, COG5, PEX10, PEX13,
TBC1D16, MAP4K4, ATG101, XPR1, PEX26, CTNNA1, WBP4, DNAAF19, KLF17, GUCA2A, TAPT1, PPIG, RAB3GAP1, BDNF, ESRP1, NUDCD1, HSP90AB1, CDH3, SORD, TTC39C, RAB3GAP2, PGP, PPCDC, RAB18, RHOT1,
CABLES1, ASNS, ALDH18A1, GOSR1, ZNF680, PAPOLA, GPBP1, CCDC51, PEX1, CACNG1, F2, CCL18, PEX6, SFTPA2, DET1, TMEM174, PEX19, CENPU, ZNF706, SGO2, PTAR1, PEX14, GJD3, HSPA13, SCP2,
KDM4A, CYLD, C19orf25, TMEM54, RRAS2, IER3IP1, SLC16A8, SEC31A, PPY, CFAP144, ANXA7, SLC25A46, TECR, TSC22D3, TMEM41B, KGD4, MLLT1, TRIR, TNF, HEATR3, COG7, VPS53, DLGAP5, MATR3, ANP32B,
MRGPRX3, GAB1, PI4KB, SLC35C1, ALDOC, MGAT5B, TRAPPC13, HNRNPA2B1, PPCS, CTNND1, COG6, CHCHD5, CRLF3, FKBP8, TMEM167A, MRPL42, FLAD1, RNASEH2A, USP24, BRAP, GTPBP1, SIRT1, SCAF4, RIOK3, GPALPP1,
PCYOX1, GOLT1B, SFTPA1, ARID4B, PPP2R5D, DNAJB12, STK40, ALKBH1, SREBF1, GON4L, ST3GAL6, VPS4A, SFTA2, CCDC144A, LCMT1, TEAD1, COP1, AAAS, PLA2G12B, CDCA3, CRACDL, PMVK, HNRNPF, NFKBIA, STX6,
DPH1, CYB5B, CALN1, CCDC34, ZFX, MTHFD1, POLE4, NSMCE4A, NEXMIF

Gene list: JIMT1
Breast Invasive Ductal Carcinoma cell line (Cancer Dependency Map)
Link: https://depmap.org/portal/cell_line/ACH-000711
